Organism: Homo sapiens
Source: Enrichr library GeDiPNet 2023
Set type: genes associated with a disease
Resource: http://gedipnet.bicnirrh.res.in/

Genes (52):
SFRP1 LINC00598 ZNF346 MRTFA SMAD3 CDC73 CSMD1 MSH3 CCDC57 RIC8A COG6 PTPRR ATM SYNE1 INHBA CDC42 MIR3681HG HK3 TNRC6B TP53 TSC2 KANK1 POGLUT3 TNFSF13 MCM8
SIRT3 C11orf65 TNFSF12-TNFSF13 PDLIM5 SLC7A3 BABAM2 NIPAL1 LNX1 WNT5B SLC66A3 SLAIN2 DNM3 FOXO1 ITPR1 HMGA2 GREB1 WNT4 ESR1 FH NEK10 SULT1B1 ACTRT3 DNAH2 BET1L NLGN2
STN1 SCFD2

Set: Uterine Fibroids
